Transcription factor: ATF5 (activating transcription factor 5)
Species: Homo sapiens
Database: ChEA3 tissue library, lymphatic
Content: genes co-expressed with the factor in samples of this tissue

Co-expressed genes (300):
GRHPR, GOT2, MAMDC4, AC005077.14, APOC4, APOC3, CLDN14, UGT1A3, F11, C8G, CYP27A1, TAT, SLC1A2, RNF208, AZGP1, HGFAC, CAMK2N2, TFR2, CPB2, RTP3, RP11-132A1.6, BAAT, PON3, RP11-299H22.4, SLC38A3,
PEPD, GALNT9, ITIH1, HGD, ANGPTL3, KNG1, TM6SF2, RP11-35N6.6, ADH4, ADH1C, UGT2B4, MASP1, NRTN, ECHS1, AMBP, MLXIPL, APOA2, ACMSD, APOA5, F9, F2, SERPINC1, REEP6, MTTP, PON1,
PROC, NKX1-2, CLRN3, RP11-618I10.1, CYP4F3, AGXT, TRIM55, C2, RP11-618I10.2, CYP8B1, CYP4F2, APOC1, CTH, AKR1B10, RBP4, GAMT, ANGPTL8, PSMC1P5, SLCO1B1, CAMSAP3, TAFA5, NR1I2, C4BPB, FXYD2, F13B,
A1BG, AFP, CYP4F11, PRODH2, CHST13, SAA4, USH1C, GPRC5C, SLC67A1, HAPLN4, AHSG, SLC27A5, RP11-740C1.2, STARD10, ATP2B2, FGL1, AC007326.9, NAT8, MPND, CYP17A1, DAO, CHST8, ASGR1, FOXA3, COL5A3,
TTPA, CES2, UGT1A9, DNPH1, SLCO1B3, SLC2A9, SCCPDH, LYPD1, GUCA1A, TF, CFHR4, AC007326.12, PFKFB1, MTND3P25, F7, NLRP11, HLA-DQA2, ADH1A, ALB, C3P1, ARID3C, AFM, RTL4, KLKB1, ASL,
ABCG5, SERPINA4, RP11-405A12.1, VIL1, GOLT1A, RIDA, CYP4F12, AC007325.4, PLIN5, CCND2P1, UGT3A1, PIPOX, PCK1, AS3MT, PGLYRP2, CNTFR, MST1L, ORM2, CEBPA, IGHV1OR16-1, FAM20C, AC009963.3, APOC4-APOC2, FETUB, NGEF,
FH, FMO3, TMEM176A, ACOX2, RP11-959F10.6, MFSD2A, SLC13A3, ARHGEF10L, HPN, SLC43A1, DKK4, SLC17A9, KRTAP5-6, PLA2G12B, GLTPD2, ASS1, GJB1, PKLR, SLC2A2, SLC51A, GDF15, APOH, PLG, KRT16P1, HABP2,
OXER1, RP11-545J16.1, GOT1, PXMP2, TLE6, LECT2, DCXR, GSTA1, C4BPA, AADAC, KRT16P3, KRT16P2, APOC2, TMEM198, SLC33A2, ITIH4, EFNA2, GPT2, ANXA10, SDC1, SLC25A15, GYS2, SLC17A4, SHD, F12,
TM4SF5, ITIH3, RP11-404G16.2, F5, GREM2, INSIG1, AZGP1P2, SLC6A13, MST1, CRCP, CGA, SEC61B, OPRPN, IGLJ1, HJV, PCK2, MUC13, LELP1, GPR37, PAH, MAT1A, UGT1A4, TMT1B, RP5-966M1.6, PAPPA2,
GC, KCNC2, RGN, GPT, MUC6, PNKD, CTB-50L17.14, GMDS, FAM47E-STBD1, MRPL24, CD14, CES5A, AKR1C4, ITIH2, AC007325.2, HSD17B10, BDKRB2, IGHV1OR15-9, C6, RP11-811O14.1, TTR, GLYAT, HNF1A, RP11-255M6.1, RAB17,
MPST, RP11-404P21.9, QDPR, PLPPR1, P2RX2, CLDN15, CPLX2, HPX, PCBD1, VTN, RIPPLY1, TCEA3, NR0B2, BAIAP2L1, HPD, UGT2B10, ONECUT1, SLC25A10, CHRDL2, IFNA6, IGFBP1, SLCO1C1, PDX1, PPP1R3G, LONP1,
GUCA2B, FAM174C, WDR13, AC010091.1, ISOC2, APCS, SPDYC, CYP3A7, TEKT5, RP11-299H22.3, ABHD14B, APOB, SLC67A1-AS, ANG, AZGP1P1, NKX2-2, IFNA13, LINC03041, FMO5, FGF21, HAO1, C11orf24, TGM3, GSTA7P, TDO2
